Organism: Homo sapiens
Source: Probes & Drugs

Targets (5):
- SSTR3 (somatostatin receptor 3): agonist; biochemical pActivity 7.65
- SSTR1 (somatostatin receptor 1): biochemical pActivity 6.8
- SSTR4 (somatostatin receptor 4): biochemical pActivity 6.97
- SSTR2 (somatostatin receptor 2): agonist; biochemical pActivity 9.2
- SSTR5 (somatostatin receptor 5): agonist; biochemical pActivity 8.25

Compound: VAPREOTIDE
